Oculocutaneous albinism type 4
Homo sapiens, Orphanet rare diseases and associated genes

A form of oculocutaneous albinism characterized by varying degrees of skin and hair hypopigmentation, numerous ocular changes and misrouting of the optic nerves at the chiasm.

Identifier: ORPHA:79435
Parent terms: is a Oculocutaneous albinism; is a Syndromic genetic disorder with strabismus; is a Syndromic disorder with strabismus

Associated genes (1):
- SLC45A2 (solute carrier family 45 member 2): disease-causing germline mutation(s)
